GO term: DNA helicase activity
Species: Candida dubliniensis CD36
Database: Gene Ontology annotations
Description: Unwinding of a DNA helix, driven by ATP hydrolysis.
Identifier: GO:0003678
Synonyms: ATP-dependent DNA helicase activity
Parent terms: is a helicase activity; is a ATP-dependent activity, acting on DNA
Child terms with annotated genes: four-way junction helicase activity (2); single-stranded DNA helicase activity (5); 3'-5' DNA helicase activity (3); 5'-3' DNA helicase activity (1)
Aspect: molecular function
Evidence codes: IEA electronic annotation

Genes annotated directly (3):
- CD36_84980 (DNA helicase): enables, IEA
- HMI1 (ATP-dependent 3'-5' DNA helicase): enables, IEA
- RAD3 (TFIIH/NER complex ATP-dependent 5'-3' DNA helicase subunit): enables, IEA

Further genes annotated to more specific terms (7):
CDC47 PIF1 DNA2 CDC54 MCM6 CD36_22910 MPH1
